# negative regulation of protein ubiquitination

Organism: Canis lupus familiaris
Source: Gene Ontology annotations
Aspect: biological process
Evidence codes: IBA biological aspect of ancestor; IEA electronic annotation

Any process that stops, prevents, or reduces the frequency, rate or extent of the addition of ubiquitin groups to a protein.

Genes annotated directly: involved in, IEA (28):
- MINAR1 (membrane integral NOTCH2 associated receptor 1)
- CEP78 (centrosomal protein 78)
- CDK1 (cyclin dependent kinase 1)
- VPS28 (VPS28 subunit of ESCRT-I)
- ADGRB1 (adhesion G protein-coupled receptor B1)
- A0A8I3RYX2
- SENP2 (SUMO specific peptidase 2)
- PRKCE (protein kinase C epsilon)
- OGT (O-linked N-acetylglucosamine (GlcNAc) transferase)
- WNK1 (WNK lysine deficient protein kinase 1)
- CAMLG (calcium modulating ligand)
- UBXN1 (UBX domain protein 1)
- TSPO (translocator protein)
- CRY1 (cryptochrome circadian regulator 1)
- ISG15 (ISG15 ubiquitin like modifier)
- SPOPL (speckle type BTB/POZ protein like)
- BAG2 (BAG cochaperone 2)
- U2AF2 (U2 small nuclear RNA auxiliary factor 2)
- CAV1 (caveolin 1)
- GNL3L (G protein nucleolar 3 like)
- PRKCG (protein kinase C gamma)
- USP4 (ubiquitin specific peptidase 4)
- DNAJA1 (DnaJ heat shock protein family (Hsp40) member A1)
- GTPBP4 (GTP binding protein 4)
- HDAC8 (histone deacetylase 8)
- RPS3 (ribosomal protein S3)
- NXN (nucleoredoxin)
- SH3RF2 (SH3 domain containing ring finger 2)

Genes annotated directly: involved in, IBA; IEA (4):
SVBP, BAG5, N4BP1, KLHL40

Further genes annotated to more specific terms (6):
MARCHF7 GPS2 TTC36 PLAA TRIM44 STK33

Identifier: GO:0031397
Synonyms: down regulation of protein ubiquitination; down-regulation of protein ubiquitination; downregulation of protein ubiquitination
Parent terms: is a regulation of protein ubiquitination; is a negative regulation of protein modification by small protein conjugation or removal
Regulates: negatively regulates protein ubiquitination
Child terms with annotated genes: negative regulation of protein polyubiquitination (5); negative regulation of protein autoubiquitination (1)
